response to UV
Xenopus tropicalis, Gene Ontology annotations

Any process that results in a change in state or activity of a cell or an organism (in terms of movement, secretion, enzyme production, gene expression, etc.) as a result of an ultraviolet radiation (UV light) stimulus. Ultraviolet radiation is electromagnetic radiation with a wavelength in the range of 10 to 380 nanometers.

Identifier: GO:0009411
Synonyms: response to ultraviolet light stimulus; response to ultraviolet radiation stimulus; response to UV light stimulus; response to UV radiation stimulus
Parent terms: is a response to light stimulus
Child terms with annotated genes: detection of UV (1); response to UV-B (1); response to UV-C (1); cellular response to UV (11)
Aspect: biological process
Evidence codes: IBA biological aspect of ancestor; IEA electronic annotation; ISS sequence or structural similarity

Genes annotated directly (7):
- ddb2 (damage-specific DNA binding protein 2): involved in, IBA
- dtl (denticleless E3 ubiquitin protein ligase homolog): acts upstream of or within, ISS
- ercc4 (excision repair cross-complementation group 4): acts upstream of or within, IEA
- ercc5 (excision repair cross-complementation group 5): acts upstream of or within, IEA
- pclaf (PCNA clamp associated factor): acts upstream of or within, ISS
- sprtn (SprT-like N-terminal domain): acts upstream of or within, ISS
- uvssa (UV stimulated scaffold protein A): acts upstream of or within, IEA; ISS | involved in, IBA

Further genes annotated to more specific terms (11):
- crip1 (cysteine-rich protein 1 (intestinal))
- xpa (xeroderma pigmentosum, complementation group A)
- aurkb (aurora kinase B)
- cul4a (cullin 4A)
- pold3 (polymerase (DNA-directed), delta 3, accessory subunit)
- ercc1 (excision repair cross-complementation group 1)
- rbx1 (ring-box 1, E3 ubiquitin protein ligase)
- polh (polymerase (DNA directed), eta)
- cops9 (COP9 signalosome subunit 9)
- opn5 (opsin 5)
- eif2s1 (eukaryotic translation initiation factor 2 subunit alpha)
